Pathway: Thrombin signalling through proteinase activated receptors (PARs)
Species: Rattus norvegicus
Database: Reactome, Enrichment Map gene sets
Identifier: R-RNO-456926.1
Note: members projected from human orthologs

Genes (27):
- Arrb1 (arrestin, beta 1)
- Arrb2 (arrestin, beta 2)
- F2 (coagulation factor II, thrombin)
- F2r (coagulation factor II (thrombin) receptor)
- F2rl2 (coagulation factor II (thrombin) receptor-like 2)
- F2rl3 (F2R like thrombin or trypsin receptor 3)
- Gna11 (G protein subunit alpha 11)
- Gna14 (G protein subunit alpha 14)
- Gna15 (G protein subunit alpha 15)
- Gnaq (G protein subunit alpha q)
- Gnb1 (G protein subunit beta 1)
- Gnb2 (G protein subunit beta 2)
- Gnb3 (G protein subunit beta 3)
- Gnb4 (G protein subunit beta 4)
- Gnb5 (G protein subunit beta 5)
- Gng10-ps1 (G protein subunit gamma 10, pseudogene 1)
- Gng11 (G protein subunit gamma 11)
- Gng12 (G protein subunit gamma 12)
- Gng3 (G protein subunit gamma 3)
- Gng4 (G protein subunit gamma 4)
- Gng5 (G protein subunit gamma 5)
- Gng7 (G protein subunit gamma 7)
- Gng8 (G protein subunit gamma 8)
- Gngt1 (G protein subunit gamma transducin 1)
- Mapk1 (mitogen activated protein kinase 1)
- Mapk3 (mitogen activated protein kinase 3)
- Src (SRC proto-oncogene, non-receptor tyrosine kinase)
